Relations of Homo sapiens PPP1CC in MSigDB transcription factor motif sets, through Pathway Commons

PPP1CC has its expression controlled by AR; E2F1; ESRRA; NR3C1; PGR; POU2F1; RB1; SPI1; TFDP1; YY1; ZBTB14.